GLYR1 (Homo sapiens): relations recorded in curated interaction databases

GLYR1 interacts with ABT1 (BioGRID) [PMID 33961781]; ADAR (BioGRID) [PMID 32433965]; ADARB1 (BioGRID) [PMID 33961781]; ALOXE3 (BioGRID) [PMID 26186194, 33961781]; APEX1 (BioGRID) [PMID 34079125]; ARL16 (IntAct/BioGRID) [PMID 32296183]; BIRC3 (BioGRID) [PMID 30948266]; BLK (BioGRID) [PMID 26186194, 33961781]; CAPNS2 (IntAct/BioGRID) [PMID 26186194, 28514442]; CAPRIN1 (BioGRID) [PMID 35271311]; CASP6 (IntAct) [PMID 32814053]; CCDC140 (BioGRID) [PMID 33961781]; CCDC8 (BioGRID) [PMID 31343991]; CCNC (IntAct/BioGRID) [PMID 25416956]; CDC14B (IntAct/BioGRID) [PMID 27880917]; CDC42 (IntAct) [PMID 21311754]; CDKN2D (IntAct/BioGRID) [PMID 32296183]; CDX1 (IntAct/BioGRID) [PMID 28514442]; CENPA (BioGRID) [PMID 34079125]; CFAP206 (IntAct/BioGRID) [PMID 25416956]; CHD3 (BioGRID) [PMID 28977666]; CHD4 (BioGRID) [PMID 28977666]; CIT (BioGRID) [PMID 31586073]; CLIC3 (IntAct/BioGRID) [PMID 32296183]; CNBP (IntAct/BioGRID) [PMID 28514442, 33961781].
GLYR1 interacts with CUL9 (BioGRID) [PMID 31343991]; DDRGK1 (BioGRID) [PMID 32807901]; DDX18 (BioGRID) [PMID 26344197]; DDX21 (BioGRID) [PMID 33961781]; DGCR8 (IntAct/BioGRID) [PMID 28514442, 33961781]; DHX9 (BioGRID) [PMID 22939629]; DISC1 (IntAct/BioGRID) [PMID 29961565]; DNAJC9 (BioGRID) [PMID 33957083]; DOT1L (BioGRID) [PMID 35850772]; ECM1 (IntAct/BioGRID) [PMID 28514442]; EED (BioGRID) [PMID 24457600]; EIF1AD (IntAct/BioGRID) [PMID 25416956, 31515488]; ELAVL1 (BioGRID) [PMID 19322201]; ESR1 (IntAct/BioGRID) [PMID 21182205, 33731348]; ESR2 (BioGRID) [PMID 29509190]; ETV3 (IntAct/BioGRID) [PMID 35140242]; FBL (BioGRID) [PMID 26344197]; FBXW7 (BioGRID) [PMID 33658012]; FBXW8 (BioGRID) [PMID 31343991]; FGF8 (IntAct/BioGRID) [PMID 28514442]; FGFBP1 (BioGRID) [PMID 33961781]; FGFR3 (IntAct) [PMID 32814053]; FHL2 (IntAct/BioGRID) [PMID 25416956, 31515488, 32296183]; FNTB (IntAct/BioGRID) [PMID 26186194, 28514442]; FOXL2 (BioGRID) [PMID 25609649].
GLYR1 interacts with FSCN1 (BioGRID) [PMID 31298480]; FXR1 (IntAct/BioGRID) [PMID 21653829]; GATA4 (BioGRID) [PMID 35182466]; GEMIN4 (BioGRID) [PMID 21988832]; GLI4 (BioGRID) [PMID 33961781]; GPATCH4 (IntAct/BioGRID) [PMID 28514442]; GRIN2C (IntAct) [PMID 32814053]; H1-1 (BioGRID) [PMID 33961781]; H1-2 (BioGRID) [PMID 33961781]; H1-3 (BioGRID) [PMID 33961781]; H1-4 (IntAct/BioGRID) [PMID 28514442, 33961781]; H1-5 (BioGRID) [PMID 33961781]; H2AB2 (BioGRID) [PMID 33961781]; H2AB3 (BioGRID) [PMID 33961781]; H2AC4 (BioGRID) [PMID 27248496]; H2AC8 (BioGRID) [PMID 27248496]; H2BC10 (BioGRID) [PMID 34079125]; H2BC21 (BioGRID) [PMID 35271311]; H2BC4 (BioGRID) [PMID 34079125]; H2BC6 (BioGRID) [PMID 34079125]; H2BC7 (BioGRID) [PMID 34079125]; H2BC8 (BioGRID) [PMID 34079125]; H3-3A (BioGRID) [PMID 36089195]; H3-3B (BioGRID) [PMID 36089195]; H3-4 (BioGRID) [PMID 20850016].
GLYR1 interacts with H3C1 (IntAct/BioGRID) [PMID 26527279, 26912663, 29568061, 34079125, 36089195]; H3C10 (IntAct/BioGRID) [PMID 26527279, 26912663, 29568061, 34079125, 36089195]; H3C11 (IntAct/BioGRID) [PMID 26527279, 26912663, 29568061, 34079125, 36089195]; H3C12 (IntAct/BioGRID) [PMID 26527279, 26912663, 29568061, 34079125, 36089195]; H3C2 (IntAct/BioGRID) [PMID 26527279, 26912663, 29568061, 34079125, 36089195]; H3C3 (IntAct/BioGRID) [PMID 26527279, 26912663, 29568061, 34079125, 36089195]; H3C4 (IntAct/BioGRID) [PMID 26527279, 26912663, 29568061, 34079125, 36089195]; H3C6 (IntAct/BioGRID) [PMID 26527279, 26912663, 29568061, 34079125, 36089195]; H3C7 (IntAct/BioGRID) [PMID 26527279, 26912663, 29568061, 34079125, 36089195]; H3C8 (IntAct/BioGRID) [PMID 26527279, 26912663, 29568061, 34079125, 36089195]; H4C1 (BioGRID) [PMID 30804502]; H4C11 (BioGRID) [PMID 30804502]; H4C12 (BioGRID) [PMID 30804502]; H4C13 (BioGRID) [PMID 30804502]; H4C14 (BioGRID) [PMID 30804502]; H4C15 (BioGRID) [PMID 30804502]; H4C16 (BioGRID) [PMID 30804502]; H4C2 (BioGRID) [PMID 30804502]; H4C3 (BioGRID) [PMID 30804502]; H4C4 (BioGRID) [PMID 30804502]; H4C5 (BioGRID) [PMID 30804502]; H4C6 (BioGRID) [PMID 30804502]; H4C8 (BioGRID) [PMID 30804502]; H4C9 (BioGRID) [PMID 30804502]; HABP4 (BioGRID) [PMID 28695742].
GLYR1 interacts with HAL (BioGRID) [PMID 26186194]; HBP1 (BioGRID) [PMID 29911972]; HDLBP (BioGRID) [PMID 36244648]; HECTD1 (BioGRID) [PMID 29511261]; HERC2 (BioGRID) [PMID 29511261]; HIP1 (IntAct) [PMID 32814053]; HMGN4 (BioGRID) [PMID 33961781]; HMGN5 (BioGRID) [PMID 35271311]; HNRNPH1 (BioGRID) [PMID 26760575]; HNRNPL (BioGRID) [PMID 28611215]; HNRNPU (IntAct/BioGRID) [PMID 26496610]; HRAS (IntAct) [PMID 34591642]; IFI16 (BioGRID) [PMID 25665578, 25693804, 31665637]; IL17B (BioGRID) [PMID 33961781]; ILF2 (IntAct/BioGRID) [PMID 26186194, 28514442]; ILF3 (BioGRID) [PMID 33961781]; KDM1A (IntAct/BioGRID) [PMID 23455924]; KDM1B (IntAct/BioGRID) [PMID 26186194, 28514442, 33961781]; KIF14 (BioGRID) [PMID 31586073]; KNOP1 (IntAct/BioGRID) [PMID 28514442]; KRR1 (BioGRID) [PMID 33961781]; L1TD1 (IntAct) [PMID 25702638]; LAMP2 (IntAct) [PMID 32814053]; LARP4B (BioGRID) [PMID 33961781]; LATS1 (BioGRID) [PMID 35941108].
GLYR1 interacts with LCP1 (BioGRID) [PMID 26186194, 33961781]; LHX2 (IntAct/BioGRID) [PMID 35140242]; LIN28A (IntAct/BioGRID) [PMID 33961781, 34816099]; LYAR (BioGRID) [PMID 33961781]; MACROH2A2 (IntAct/BioGRID) [PMID 28514442, 33961781]; MAFB (BioGRID) [PMID 31822558]; MAGEA1 (IntAct/BioGRID) [PMID 26186194, 28514442, 33961781]; MAGEB2 (BioGRID) [PMID 33961781]; MAPT (IntAct) [PMID 35063084]; MED4 (IntAct/BioGRID) [PMID 25281560]; MEN1 (BioGRID) [PMID 35850772]; MEPCE (BioGRID) [PMID 29845934]; MNDA (IntAct/BioGRID) [PMID 25665578]; MYBBP1A (BioGRID) [PMID 33961781]; MYC (BioGRID) [PMID 29467282, 35013218, 36424410]; MYCN (BioGRID) [PMID 35013218]; NEFH (BioGRID) [PMID 26186194]; NEIL1 (BioGRID) [PMID 33961781]; NOC2L (BioGRID) [PMID 26344197]; NOP2 (BioGRID) [PMID 33961781]; NOP53 (IntAct/BioGRID) [PMID 28514442, 33961781]; NOP56 (IntAct/BioGRID) [PMID 26344197, 26496610]; NOP58 (BioGRID) [PMID 26344197]; NPM1 (IntAct/BioGRID) [PMID 26186194, 28514442, 33961781, 35271311]; NPM3 (BioGRID) [PMID 33961781].
GLYR1 interacts with NSD3 (IntAct/BioGRID) [PMID 23455924]; NTMT1 (IntAct/BioGRID) [PMID 32296183]; NUMA1 (BioGRID) [PMID 35271311]; NUP43 (BioGRID) [PMID 37689310]; OBSL1 (BioGRID) [PMID 31343991]; OPTN (IntAct) [PMID 32814053]; PARP1 (BioGRID) [PMID 34079125]; PAX6 (IntAct/BioGRID) [PMID 35140242]; PDGFB (IntAct/BioGRID) [PMID 28514442]; PLEKHA4 (BioGRID) [PMID 31091453]; PLEKHO1 (IntAct/BioGRID) [PMID 28514442]; PNMA8A (BioGRID) [PMID 33961781]; PPAN (IntAct/BioGRID) [PMID 28514442, 33961781]; PRC1 (BioGRID) [PMID 31586073]; PRDM5 (IntAct/BioGRID) [PMID 28514442, 33961781]; PRKRA (BioGRID) [PMID 33961781]; PRMT1 (BioGRID) [PMID 34728620]; PRPF40A (IntAct) [PMID 32814053]; PRR11 (IntAct/BioGRID) [PMID 26186194, 28514442, 33961781]; PTPRB (BioGRID) [PMID 33961781]; PURG (BioGRID) [PMID 33961781]; RAF1 (BioGRID) [PMID 36244648]; RAN (IntAct) [PMID 32814053]; RARA (BioGRID) [PMID 26186194, 28514442, 33961781, 35271311]; RB1 (IntAct) [PMID 34591642].
GLYR1 interacts with RBM34 (IntAct/BioGRID) [PMID 28514442]; RBM4 (IntAct/BioGRID) [PMID 28514442]; RBM4B (BioGRID) [PMID 33961781]; RC3H1 (BioGRID) [PMID 30209976]; RC3H2 (BioGRID) [PMID 30209976]; RCC1 (BioGRID) [PMID 26344197]; RFC1 (BioGRID) [PMID 26344197]; RNF151 (BioGRID) [PMID 33961781]; RNF181 (BioGRID) [PMID 29511261]; RNF2 (BioGRID) [PMID 24457600]; RPL10A (BioGRID) [PMID 33961781]; RPL11 (BioGRID) [PMID 33961781]; RPL13 (BioGRID) [PMID 33961781]; RPL13A (BioGRID) [PMID 33961781]; RPL14 (BioGRID) [PMID 33961781]; RPL17 (BioGRID) [PMID 33961781]; RPL18A (IntAct/BioGRID) [PMID 28514442, 33961781]; RPL19 (BioGRID) [PMID 33961781]; RPL23A (BioGRID) [PMID 33961781]; RPL26 (BioGRID) [PMID 33961781]; RPL28 (IntAct/BioGRID) [PMID 28514442, 33961781]; RPL3 (BioGRID) [PMID 33961781]; RPL30 (IntAct/BioGRID) [PMID 28514442, 33961781]; RPL31 (BioGRID) [PMID 33961781]; RPL35 (BioGRID) [PMID 33961781].
GLYR1 interacts with RPL36 (BioGRID) [PMID 33961781]; RPL36AL (BioGRID) [PMID 33961781]; RPL37A (IntAct/BioGRID) [PMID 28514442, 33961781]; RPL4 (BioGRID) [PMID 33961781]; RPL7A (BioGRID) [PMID 33961781]; RPL8 (IntAct/BioGRID) [PMID 26186194, 28514442, 33961781]; RPLP0 (BioGRID) [PMID 33961781]; RPS10 (BioGRID) [PMID 33961781]; RPS16 (BioGRID) [PMID 35271311]; RPS19 (BioGRID) [PMID 33961781]; RPS2 (BioGRID) [PMID 33961781]; RPS3A (BioGRID) [PMID 33961781]; RPS6 (IntAct/BioGRID) [PMID 29568061, 33961781]; RPS9 (BioGRID) [PMID 33961781]; RPSA (BioGRID) [PMID 33961781]; RRP8 (IntAct/BioGRID) [PMID 28514442, 33961781]; RRS1 (IntAct/BioGRID) [PMID 28514442]; RSBN1 (IntAct/BioGRID) [PMID 28514442]; RSL1D1 (BioGRID) [PMID 33961781]; SCRIB (IntAct) [PMID 23853584]; SERBP1 (BioGRID) [PMID 28695742]; SERPINA12 (IntAct/BioGRID) [PMID 26186194, 28514442, 33961781]; SH2D3C (IntAct/BioGRID) [PMID 31980649]; SIRT7 (BioGRID) [PMID 22586326]; SOX2 (IntAct/BioGRID) [PMID 35140242].
GLYR1 interacts with SRP14 (BioGRID) [PMID 33961781]; SRPK2 (BioGRID) [PMID 33961781]; SRPK3 (BioGRID) [PMID 33961781]; SRSF1 (BioGRID) [PMID 33961781]; SRSF3 (BioGRID) [PMID 33961781]; SRSF4 (BioGRID) [PMID 33961781]; SRSF5 (BioGRID) [PMID 33961781]; SRSF6 (BioGRID) [PMID 33961781]; SRSF7 (BioGRID) [PMID 33961781]; STAU1 (IntAct/BioGRID) [PMID 28514442]; STK3 (IntAct/BioGRID) [PMID 24981860]; SURF6 (BioGRID) [PMID 33961781]; SUZ12 (BioGRID) [PMID 24457600]; TGOLN2 (BioGRID) [PMID 35696571]; TIPARP (BioGRID) [PMID 35439318]; TLX3 (IntAct/BioGRID) [PMID 35140242]; TOP2A (BioGRID) [PMID 26344197]; TOP2B (BioGRID) [PMID 26344197]; TRIM25 (IntAct) [PMID 23853584]; TRIM67 (BioGRID) [PMID 36215168]; UBQLN1 (IntAct) [PMID 32814053]; UFL1 (BioGRID) [PMID 32807901]; UTP23 (BioGRID) [PMID 33961781]; WDR46 (BioGRID) [PMID 28514442, 33961781]; XRCC6 (BioGRID) [PMID 30585729].
GLYR1 interacts with YBX1 (IntAct) [PMID 25497084]; ZBTB2 (BioGRID) [PMID 33301849]; ZBTB47 (BioGRID) [PMID 33961781]; ZC3H10 (BioGRID) [PMID 33961781]; ZC3H3 (BioGRID) [PMID 33961781]; ZC3HAV1 (IntAct/BioGRID) [PMID 28514442, 33961781]; ZCRB1 (IntAct/BioGRID) [PMID 28514442, 33961781]; ZNF2 (IntAct/BioGRID) [PMID 28514442, 33961781]; ZNF263 (BioGRID) [PMID 32051553]; ZNF330 (BioGRID) [PMID 34079125]; ZNF346 (BioGRID) [PMID 33961781]; ZNF668 (BioGRID) [PMID 33961781]; ZRANB1 (BioGRID) [PMID 35944360].